Organism: Mus musculus
Source: CellMarker 2.0
Tissue: Testis
Condition: normal

Marker genes (6):
- Androgen receptor: experiment (PMID 28333312)
- Anti-Mullerian hormone: experiment (PMID 28333312)
- Cyclin-dependent kinase inhibitor 1b: experiment (PMID 28333312)
- Gdnf (glial cell line derived neurotrophic factor): experiment (PMID 30738315)
- Sox9 (SRY (sex determining region Y)-box 9): experiment (PMID 32194870)
- Wt1 (WT1 transcription factor): experiment (PMID 30738315, 31729367)

Cell type: Sertoli cell, Testis
Cell Ontology: CL:0000216
Papers: Identification of a specific Sertoli cell marker, Sox9, for use in transplantation. Cell transplantation 2002 (PMID 12428738) | Establishment, maintenance and functional integrity of the blood-testis barrier in organotypic cultures of fresh and frozen/thawed prepubertal mouse testes. Molecular human reproduction 2017 (PMID 28333312) | Testosterone disruptor effect and gut microbiome perturbation in mice: Early life exposure to doxycycline. Chemosphere 2019 (PMID 30738315) | Sertoli cell-only phenotype and scRNA-seq define PRAMEF12 as a factor essential for spermatogenesis in mice. Nature communications 2019 (PMID 31729367) | Alginate oligosaccharides improve germ cell development and testicular microenvironment to rescue busulfan disrupted spermatogenesis. Theranostics 2020 (PMID 32194870)
